Organism: Bos taurus
Source: Gene Ontology annotations
Aspect: molecular function
Evidence codes: EXP inferred from experiment; IBA biological aspect of ancestor; IDA direct assay; IEA electronic annotation; ISS sequence or structural similarity; NAS non-traceable author statement; TAS traceable author statement

Genes annotated directly (20):
- CALM (calmodulin-like): enables, IDA PMID:15640140; IDA PMID:19220289; IEA; IBA
- CASR: enables, ISS; IBA; IEA
- CHGA (chromogranin A): enables, IDA PMID:1304892; EXP PMID:2387861; IDA PMID:2387861
- CSN2 (casein beta): enables, EXP PMID:24918971
- DSC1 (desmocollin 1): enables, TAS PMID:2277091; IEA
- F9 (coagulation factor IX): enables, IDA PMID:12695512; IEA; ISS
- GUCA1A (guanylate cyclase activator 1A): enables, IDA PMID:26703466; IEA; IBA
- ITPR3 (inositol 1,4,5-trisphosphate receptor type 3): enables, IBA; IEA; ISS
- LPL (lipoprotein lipase): enables, IDA PMID:16179346
- LPO (lactoperoxidase): enables, IDA PMID:19339248; IEA
- NCALD (neurocalcin delta): enables, NAS PMID:8387172; IEA; IBA
- P00974: enables, IDA PMID:21245536
- PCP4 (Purkinje cell protein 4): enables, ISS; IBA; IEA
- PDP1 (pyruvate dehydrogenase phosphatase catalytic subunit 1): enables, IDA PMID:11842080
- S100A13: enables, ISS; IBA; IEA
- S100B: enables, IDA PMID:3722149; IEA; IBA
- SCIN (scinderin): enables, IDA PMID:2153078
- STIM1 (stromal interaction molecule 1): enables, ISS; IBA
- TNNC1 (troponin C1, slow skeletal and cardiac type): enables, IDA PMID:11049853; IDA PMID:2933134; IEA; IBA
- TPT1 (tumor protein, translationally-controlled 1): enables, IBA; ISS

Genes annotated directly: enables, IEA (452):
EFCAB11, OIT3, PEF1, ANXA11, LOC786371, NOX5, EFCAB6, LOC100300051, MYL10, GNPTAB, PPEF2, CABP2, MAN1C1, S100A5, CDHR3, KCNIP1, APCS, PADI3, ACTN2, LRP2, DRC8, SUSD1, TCHH, CLSTN2, THBS4,
ANXA10, HRC, EDEM2, CANX, PCDHB1, ACTN1, EGFEM1, NKD1, PROZ, PLCD1, USP32, PCDH9, EGFL8, CLSTN1, MAN1B1, BMP1, MGP, CDH11, SELE, PCDH15, F12, PROS1, CDH24, CDH10, SULF1,
SVEP1, FAT1, DLL4, PLCH1, FKBP14, CDH15, A0AAA9T2M4, TUBB4A, STAB2, CABP4, EHD2, CAPNS2, PAMR1, EFEMP2, MYL3, ITSN1, MYL6, CDHR2, CALM2, UMOD, CRTAC1, CAPSL, MEGF6, LTBP4, EFHC1,
FBLN5, PLA2G4E, DUOX2, NELL1, AGRN, SLC25A24, RAB44, UMODL1, CDH12, ITGB1BP2, NID2, PCDHGC3, PADI4, HABP2, SLC25A25, LOC521383, PLS1, DUOX1, PADI6, MAN1A1, DLL1, LOC786512, A0ACH6QSG0, LOC530689, HEG1,
ANXA4, LPCAT2, DGKA, PCDH18, PPP2R3A, DNER, CEMIP2, STIM2, PLCB4, CIB3, CDH22, ADGRE1, SPARCL1, AIF1L, SLIT1, DGKG, TENM2, LOC101904413, C2CD5, RCN2, NIN, TBC1D9, REPS2, LOC538674, CIB4,
A0A3Q1MBI9, MYL4, CIB2, NCAN, MYL12A, C1R, ACTN3, EEF2K, EGFLAM, LOC507787, CDH3, NECAB3, CAPN12, MATN4, DST, RHOT2, TRPM4, LOC100299045, EGFL7, FBLN2, PROC, WDR49, LOC100298789, CAMKK2, EFCC1,
UNC13C, LETM1, ANXA6, FSTL4, VWCE, PKDREJ, ANXA2, EFEMP1, PADI2, CABP5, ANXA8L1, VWA2, ACAN, CRB2, CBLC, FSTL5, DLK1, E1BDL0, RASGRP3, GSN, ZZEF1, CAPNS1, LOC100297905, CDHR4, TBC1D8B,
IDS, BAIAP3, ANXA9, BGLAP, LOC112443425, C1S, LRP4, PCDH12, DAG1, PPEF1, EGFL6, PKD1L3, TTYH3, LOC613966, A0AAA9TAQ0, CDH26, CRELD2, PRRG4, EFHB, S100A11, CELSR2, SPP1, STAB1, ASPN, CAPN2,
LTBP2, FKBP9, DSG2, A0ABI0NSD9, NOTCH4, SMOC1, TBC1D8, EFCAB9, MAN1A2, A0AAA9THP8, JAG1, CGREF1, EHD3, SNED1, CRELD1, NUCB2, TBC1D9B, MYL12B, PPP2R3C, NPNT, ALOX15B, MCC, LDLR, MASP2, THBS1,
FBLN7, GAS6, CABYR, ADGRV1, TLL2, CLEC4A, PRRG1, GPD2, CD248, CASP6, HMCN1, CCBE1, A0AAA9RXT2, RASEF, ADGRE3, CDH18, HMCN2, VLDLR, LOC518612, FAT4, TNNC2, FBLN1, PLCZ1, CDH1, EDIL3,
ADGRE4, CBLB, PCDH17, CAPN13, NOTCH2, PLA2G12B, LRP8, MATN3, TRPM2, LOC786553, PLCB2, RAB11FIP3, CAPN11, RYR3, TESC, ANXA3, MCTP1, SPTAN1, MYL6B, PPP3CB, TPO, CRACR2A, PLCB1, ITGA5, AOAH,
ACER3, CASQ2, CLSTN3, MCFD2, PXDN, CANT1, PCDH20, RET, PLCH2, KCNIP2, SMOC2, CALN1, CDH5, LRP1, A0AAA9TJX2, MACF1, A0AAA9S7Y7, MEGF8, ADGRE5, SLIT2, SGCA, CDH4, MELK, DLK2, F10,
MASP1, ADGRL4, LTBP1, ANXA5, MMP12, FAT2, DLL3, CELSR1, CALML5, NID1, SLC25A12, PCDH19, PCDHA13, PLA2G2C, UNC13A, SNCA, PCDH8, EPS15, CALR3, PLCD4, CETN4, CABP7, LOC615130, FBN1, LOC615258,
LOC112445860, ANXA7, PPP3R1, SLIT3, EDEM3, CACNA1B, SRR, LALBA, EFCAB7, NOL3, LOC786489, LPCAT1, CACNA1E, CELSR3, CDH13, PCDH10, SPOCK1, PLS3, EPS15L1, CASQ1, CUBN, F2, DCHS1, HSPG2, PRKCSH,
FKBP7, PLA2G2F, GALNT3, CABP1, SLC25A23, EFCAB3, MATN1, RASGRP4, SPTA1, REPS1, PCDH1, HPGDS, PLA2G2D4, CAPS2, EDEM1, RAB11FIP4, LCP1, DGKB, MICU2, PRF1, DNAH7, RYR2, SCUBE1, THBD, THBS2,
CBL, FBN3, P4HTM, PITPNM3, COMP, EPDR1, SYT2, LOC104972622, CDH7, CDHR5, JAG2, NOTCH3, LOC100848799, EFCAB10, IQGAP1, MATN2, PKD2L2, CDH20, LOC107131225, PRRG2, SELENON, CAPS, CRB1, PADI1, LOC100337044,
LTBP3, MYL1, A0AAA9SQ86, LOC100337081, EHD4, ITSN2, SULF2, CAPN8, EFCAB5, SLC25A13, EHD1, CD93, PPP3R2, VCAN, PLCG1, CDH8, SPATA21, PCDH7, PDCD6, FSTL1, LOC100336900, FBN2, CDH23, SCUBE2, PCDHB11,
ACTN4, CDH17, CDH16, A0AAA9U0R7, RASGRP2, TLL1, MMRN1, FKBP10, MYL9, CDH6, CDH9, CCDC47, LOC787102, RASGRP1, RHBDL3, F1MKZ6, THBS3, CAPN14, NOTCH1, CDHR1, UNC13B, LOC100848138, F7, EFCAB14, FAT3,
F1N7P3, RPTN

Genes annotated directly: enables, IEA; IBA (66):
PLA2G5 S100A2 OC90 A0A3Q1MR28 PKD2 PLA2G1B PLA2G4F CLGN EFHD1 CRNN GCA HPCAL4 MYL11 MYL2 NUCB1 PKD2L1 PLA2G2D3 LOC524650 SRI KCNIP4 CHP2 MYL7 LOC507201 S100A9 SPOCK2
NCS1 SCGN CALB2 RCN1 S100A8 LOC539323 KCNIP3 LOC786350 CETN1 CIB1 S100G S100A12 PLA2G4B DSG4 DSC2 CALU OCM HPCAL1 A0A3Q1LKR4 S100A1 EFHD2 PLA2G2E CETN3 MICU3 DSG3
SDF4 DSC3 GUCA1B CALML4 CETN2 CLXN VSNL1 RCVRN SPARC FSCB S100A7 S100Z PLA2G4D AIF1 LOC615045 DSG1

Genes annotated directly: enables, IEA; ISS (14):
TGM3 TGM2 RHOT1 CAPN1 LOXL2 SELP ANXA1 NELL2 CDH2 MMP13 SELL CAPN3 RGN DYSF

Genes annotated directly: enables, IBA (7):
- S100A14
- ITPR2 (inositol 1,4,5-trisphosphate receptor type 2)
- ITPR1 (inositol 1,4,5-trisphosphate receptor type 1)
- SNTN (sentan, cilia apical structure protein)
- S100A10
- FSTL3 (follistatin like 3)
- OTOF (otoferlin)

Genes annotated directly: enables, IEA; ISS; IBA (11):
HPCA, S100A16, CALB1, PVALB, CHP1, CABS1, RCN3, S100A4, MICU1, CALR, PLA2G4A

Genes annotated directly: enables, ISS; IEA (5):
- ADGRL3 (adhesion G protein-coupled receptor L3)
- COLEC11 (collectin subfamily member 11)
- ENPP2 (ectonucleotide pyrophosphatase/phosphodiesterase 2)
- GJB2 (gap junction protein beta 2)
- GLCE (glucuronic acid epimerase)

Genes annotated directly: enables, ISS (14):
VIL1, ENPP3, ALPL, CD320, ATP2C1, Q29463, ARSA, PNLIPRP2, SLC8A1, RPH3A, CDK5R1, PAM, CLEC6A, CLEC3B

Genes annotated directly: enables, IBA; IEA (4):
IHH SHH DHH MCTP2

Complexes and other annotated entities (5):
- Thrombospondin 1 complex: enables, NAS PMID:15094115
- Matrilin-1 complex: enables, NAS PMID:15075323
- Cav1.2 voltage-gated calcium channel complex, CACNA2D1-CACNB2 variant: enables, ISS
- Matrilin-3 complex: enables, NAS PMID:15075323
- Matrilin-1 - Matrilin-3 complex: enables, NAS PMID:15075323

GO term: calcium ion binding
Binding to a calcium ion (Ca2+).
Identifier: GO:0005509
Parent terms: is a metal ion binding
Child terms with annotated genes: calcium ion binding involved in regulation of presynaptic cytosolic calcium ion concentration (2); calcium ion binding involved in regulation of postsynaptic cytosolic calcium ion concentration (1)
